ubiquitin-ubiquitin ligase activity
Gallus gallus, Gene Ontology annotations

Isoenergetic transfer of ubiquitin from one protein to an existing ubiquitin chain via the reaction X-ubiquitin + Y-ubiquitin = Y-ubiquitin-ubiquitin + X, where both the X-ubiquitin and Y-ubiquitin-ubiquitin linkages are thioester bonds between the C-terminal glycine of ubiquitin and a sulfhydryl side group of a cysteine residue.

Identifier: GO:0034450
Synonyms: E4
Parent terms: is a ubiquitin protein ligase activity
Aspect: molecular function
Evidence codes: IBA biological aspect of ancestor; IEA electronic annotation; ISS sequence or structural similarity

Genes annotated directly (3):
- UBOX5 (U-box domain containing 5): enables, IBA; IEA
- UBR5 (ubiquitin protein ligase E3 component n-recognin 5): enables, IBA; IEA
- STUB1 (STIP1 homology and U-box containing protein 1): enables, IEA; ISS

Genes annotated directly: enables, IEA (9):
TRAF6, PPIL2, ITCH, AMFR, UBE4B, PRPF19, RBX1, UBE4A, UBE2K
